Set: muc20
Species: Homo sapiens
Database: Harmonizome dataset GeneRIF Biological Term Annotations
Description: mucin 20, cell surface associated. This gene encodes a member of the mucin protein family. Mucins are high molecular weight glycoproteins secreted by many epithelial tissues to form an insoluble mucous barrier. The C-terminus of this family member associates with the multifunctional docking site of the MET proto-oncogene and suppresses activation of some downstream MET signaling cascades. The protein features a mucin tandem repeat domain that varies between two and six copies in most individuals. Multiple variants encoding different isoforms have been found for this gene. A related pseudogene, which is also located on chromosome 3, has been identified. [provided by RefSeq, Apr 2014] (NCBI Entrez Gene Database, 200958)
Set type: biological term
Association: gene-biological term associations from literature-supported statements describing functions of genes
Measurement: association by literature curation

Genes (3):
GRB2, MET, MUC20
